# KLF8 (KLF transcription factor 8)

Organism: Homo sapiens
Source: ChEA3 tissue library, skin
Content: genes co-expressed with the factor in samples of this tissue

Co-expressed genes (300):
RORA, DLG2, SH3RF2, TPRG1, PIK3C2B, GAN, SH3BP2, PLEKHA1, AFF1, TET3, BCL11B, BCL11A, MAF, KMT2E, FBXW7, NEBL, FAM135A, ZNF273, TANC1, CHP2, FGFR2, VPS36, ATAD2B, NIPAL1, AC025335.1,
GATA3, PCF11, EXPH5, ARAP2, AADACL2, ABLIM1, TNFRSF19, EMP2, MPP7, SPTLC3, IQANK1, TIAM1, MAP3K1, PDZD2, GRHL2, CLEC2A, TTC22, ZC3H6, RAB3D, HOMER2, SLC15A1, HLF, ALDH2, ARID1B, LRIG2,
BCL6, UBN2, CTNNBIP1, ZNF431, PPM1L, OTUD7A, L3MBTL4, NFIB, PROM2, PDCD4, KRT77, DOCK9, HAL, AQP3, ENDOU, ELMOD1, TET2, LRATD1, MRTFB, PERP, BPIFC, BMP7, SLC16A10, ITM2B, N4BP2L1,
NECTIN4, AFTPH, SMARCA2, NAB1, LONRF1, CD1A, HYCC2, ETV3, DSG1, BRWD3, HIPK1, P2RY1, HOOK3, ELOVL7, HECA, SLC28A3, ZBTB43, RP11-504P24.3, AXIN2, CNTNAP3B, KLF5, PCMTD1, GLB1L3, NMNAT3, DAAM1,
PRRG4, ATP6V1C2, MBTD1, TTC39B, CACNB4, ATP10B, P2RY14, RNF149, DAPL1, TMEM65, DSC3, EPPK1, TAF1, MAFB, GRIP1, SIAH1, MUC15, GPR157, KLF3, FOXN3, RABGAP1L, TULP4, CPEB2, ALG13, ARL5A,
CLCN3, CLIP1, BAZ2B, RMND5A, UBE4B, TFAP2C, UVSSA, CLPX, NCCRP1, CA13, PARD6G, ZC3H11A, RELCH, LRRC1, LGALSL, SDR42E1, IL20RA, PTGER3, PLA2G4D, NFIA, CD1E, TMEM106B, MFSD6, SRD5A1, TMEM168,
SLC22A3, ZBTB7C, ANKRD12, EGR3, GLTP, MPZL3, RAPGEF4, YTHDC2, PTPN3, YTHDC1, ESYT3, LY75, GATM, MAP4K5, NCOA2, LRP4, GCSAM, FAM153B, YPEL2, SLC9C1, SHTN1, GLCCI1, ZC2HC1A, HEATR5B, CD9,
CPEB3, SOX6, ARPIN, PGAP1, CNTNAP3, PPP1R14C, KPLCE, HOPX, KIF21A, MAL2, MARCHF1, EPS15, AMY2B, SLC22A5, ANO1, IL33, LRRC8B, ID4, RPS6KA5, SACK1C, MYB, RCOR3, HIPK3, BTC, KRT1,
SH3D19, GSDMA, PPARGC1B, ADAM32, JMY, DMAC2L, GABPB2, ACADL, RREB1, CLINT1, REL, PPP4R3A, CLEC2B, MTHFD2L, TPTEP1, EEF2K, APCDD1, TUFT1, BNIPL, CENPP, CCL14, SCEL, PLD1, SPRY1, ATF7IP,
CDC42SE2, RAB6A, ATP7A, XCR1, MKRN1, TCAF2, FAM13C, SHPRH, RAB14, ALPK1, REST, C5orf46, MYO6, NIPAL2, PPP1R13B, GPBP1L1, OTUD1, CLDN8, ANKRD46, VAV3, PLEKHF2, FAM153A, SASH1, STK24, INTU,
AGO4, ZFP14, DLG5, SRRM1, ARHGEF35, FAM221A, CFLAR, NPY1R, PANK1, CMAHP, CLK1, ABI1, RAB11A, EXOC6B, CH507-9B2.9, MCTP2, RABL2A, FBXO3, DDHD1, INO80D, RETREG1, GCH1, USP32P1, PPP1R2, SERPINB13,
ZDHHC21, SMIM14, TPH2, ZNF224, CSF2RB, XRN1, ITPRID2, ABO, KLRF2, FOSL2, NCOA3, GIPC2, SZT2, PER3, RIC3, GSTA4, TC2N, USP6, ATF7IP2, FRK, CLEC5A, XG, MYLK4, SULT1E1, N4BP2L2
